microRNA set: Flrt1
Species: Mus musculus
Database: miEAA, miRTarBase mature

microRNAs (11):
- mmu-miR-1187
- mmu-miR-149-5p
- mmu-miR-3073a-3p
- mmu-miR-466a-5p
- mmu-miR-466d-5p
- mmu-miR-466e-5p
- mmu-miR-466i-5p
- mmu-miR-466k
- mmu-miR-466l-5p
- mmu-miR-466p-5p
- mmu-miR-675-3p
